# keratoconus

Organism: Homo sapiens
Source: Harmonizome dataset GWASdb SNP-Disease Associations
Set type: disease
Association: gene-disease associations by manual GWAS curation
Measurement: genetic association by data aggregation from genome-wide association and other genetic association studies

A corneal disease characterized by structural changes within the cornea causing it to thin and change, leading to a protruding conical shape. (Human Disease Ontology, DOID_10126)

Genes (14):
LOC100506532 COL5A1 COL8A2 ADPRS FNDC3B AKAP6 IDO2 FAM53B TRAPPC3 ABRAXAS2 LINC00290 RASGRF2 SDK1 PIAS2

Link: http://jjwanglab.org/gwasdb/gwasdb2/gwasdb2/go_trait/DOID:10126
